membranous glomerulonephritis
Mus musculus, Alliance of Genome Resources disease annotations

A type of glomerulonephritis that is characterized by the accumulation of immune deposits (COMPLEMENT MEMBRANE ATTACK COMPLEX) on the outer aspect of the GLOMERULAR BASEMENT MEMBRANE. It progresses from subepithelial dense deposits, to basement membrane reaction and eventual thickening of the basement membrane.

Identifier: DOID:10976
Synonyms: congenital membranous nephropathy due to fetomaternal anti-neutral endopeptidase alloimmunization; Extramembranous Glomerulopathy; Heymann Nephritis; idiopathic membranous glomerulonephritides; Idiopathic Membranous Glomerulonephritis; Idiopathic Membranous Nephropathy
Parent terms: is a glomerulonephritis; is a autoimmune disease
Evidence codes: IEA electronic annotation

Associated genes (26):
- A2m (alpha-2-macroglobulin): marker via orthology, IEA based on A2m (Rno)
- Abca1 (ATP-binding cassette, sub-family A member 1): marker via orthology, IEA based on Abca1 (Rno)
- C3 (complement component 3): implicated via orthology, IEA based on C3 (Rno)
- Cd40 (CD40 antigen): implicated via orthology, IEA based on Cd40 (Rno)
- Cdkn1b (cyclin dependent kinase inhibitor 1B): marker via orthology, IEA based on Cdkn1b (Rno)
- Cfb (complement factor B): implicated via orthology, IEA based on CFB (Hsa)
- Cfh (complement component factor h): marker via orthology, IEA based on Cfh (Rno)
- Cfhr4 (complement factor H-related 4): marker via orthology, IEA based on Cfh (Rno)
- H2-Aa (histocompatibility 2, class II antigen A, alpha): implicated via orthology, IEA based on HLA-DQA1 (Hsa)
- Il1b (interleukin 1 beta): implicated via orthology, IEA based on Il1b (Rno)
- Lrp2 (low density lipoprotein receptor-related protein 2): marker via orthology, IEA based on Lrp2 (Rno)
- Lrpap1 (low density lipoprotein receptor-related protein associated protein 1): implicated via orthology, IEA based on Lrpap1 (Rno)
- Map3k5 (mitogen-activated protein kinase kinase kinase 5): marker via orthology, IEA based on Map3k5 (Rno)
- Mme (membrane metallo endopeptidase): implicated via orthology, IEA based on MME (Hsa)
- Mmp9 (matrix metallopeptidase 9): marker via orthology, IEA based on Mmp9 (Rno)
- Nphs1 (nephrosis 1, nephrin): marker via orthology, IEA based on Nphs1 (Rno)
- Nphs2 (nephrosis 2, podocin): implicated via orthology, IEA based on Nphs2 (Rno)
- Npnt (nephronectin): implicated via orthology, IEA based on npnta (Dre)
- Nqo1 (NAD(P)H dehydrogenase, quinone 1): implicated via orthology, IEA based on Nqo1 (Rno)
- Ptger3 (prostaglandin E receptor 3 (subtype EP3)): marker via orthology, IEA based on Ptger3 (Rno)
- Ptpru (protein tyrosine phosphatase receptor type U): marker via orthology, IEA based on Ptpru (Rno)
- Rhoa (ras homolog family member A): implicated via orthology, IEA based on Rhoa (Rno)
- Shh (sonic hedgehog signaling molecule): marker via orthology, IEA based on SHH (Hsa)
- Sparc (secreted acidic cysteine rich glycoprotein): marker via orthology, IEA based on Sparc (Rno)
- Tbxas1 (thromboxane A synthase 1, platelet): implicated via orthology, IEA based on Tbxas1 (Rno)
- Trf (transferrin): marker via orthology, IEA based on TF (Hsa)
